positive regulation of early endosome to late endosome transport
Arabidopsis thaliana, Gene Ontology annotations

Any process that activates or increases the frequency, rate or extent of early endosome to late endosome transport.

Identifier: GO:2000643
Parent terms: is a positive regulation of intracellular transport; is a regulation of early endosome to late endosome transport
Regulates: positively regulates early endosome to late endosome transport
Aspect: biological process
Evidence codes: IBA biological aspect of ancestor

Genes annotated directly (1):
- AT5G18525 (protein serine/threonine kinase): involved in, IBA
